maturity-onset diabetes of the young type 14
Homo sapiens, Rat Genome Database disease ontology annotations

A maturity-onset diabetes of the young that has material basis in heterozygous mutation in the APPL1 gene on chromosome 3p14.

Identifier: DOID:0111111
Synonyms: maturity-onset diabetes of the young-14; MODY14
Parent terms: is a maturity-onset diabetes of the young
Evidence codes: IAGP association of genotype and phenotype

Genes annotated directly (1):
- APPL1 (adaptor protein, phosphotyrosine interacting with PH domain and leucine zipper 1): IAGP from ClinVar; IAGP from OMIM; IAGP from ClinVar PMID:25741868; 1 more
